Organism: Saccharomyces cerevisiae
Source: YeastEnrichr library GO Biological Process 2018
Set type: genes annotated to a Gene Ontology biological process

Genes (24):
KAP123 DNF3 NUP100 SXM1 MLP1 VPS35 DNF2 PEP12 APL3 BUB2 TEM1 CDC50 YPT7 RTP1 EMP24 NUP188 PBS2 SEC27 APL5 DNF1 YPT6 EAR1 VPS36 YPT1

Gene set: KAP122
